Gene set: GOBP_NEGATIVE_REGULATION_OF_TYPE_I_INTERFERON_PRODUCTION
Species: Mus musculus
Database: MSigDB 2026.2.Mm, GO biological process
Description: negative regulation of type I interferon production
Exact source: GO:0032480

Members (49):
- Acod1 (aconitate decarboxylase 1)
- Atg12 (autophagy related 12)
- Atg5 (autophagy related 5)
- Atg9a (autophagy related 9A)
- Banf1 (BAF nuclear assembly factor 1)
- Cactin (cactin, spliceosome C complex subunit)
- Crebbp (CREB binding protein)
- Ctps1 (cytidine 5'-triphosphate synthase 1)
- Cul3 (cullin 3)
- Ddx56 (DEAD box helicase 56)
- Dhx58 (DExH-box helicase 58)
- Gbp4 (guanylate binding protein 4)
- Gbp7 (guanylate binding protein 7)
- Gpatch3 (G patch domain containing 3)
- Havcr2 (hepatitis A virus cellular receptor 2)
- Igtp (interferon gamma induced GTPase)
- Ilrun (inflammation and lipid regulator with UBA-like and NBR1-like domains)
- Irf2 (interferon regulatory factor 2)
- Irgm1 (immunity-related GTPase family M member 1)
- Irgm2 (immunity-related GTPase family M member 2)
- Kat8 (K(lysine) acetyltransferase 8)
- Klhl22 (kelch-like 22)
- Morc3 (microrchidia 3)
- Mphosph8 (M-phase phosphoprotein 8)
- Nlrc3 (NLR family, CARD domain containing 3)
- Nlrx1 (NLR family member X1)
- Nmi (N-myc (and STAT) interactor)
- Nploc4 (NPL4 homolog, ubiquitin recognition factor)
- Peli3 (pellino 3)
- Pphln1 (periphilin 1)
- Ppm1b (protein phosphatase 1B, magnesium dependent, beta isoform)
- Ptpn11 (protein tyrosine phosphatase, non-receptor type 11)
- Ptprs (protein tyrosine phosphatase receptor type S)
- Pycard (PYD and CARD domain containing)
- Qki (quaking, KH domain containing RNA binding)
- Rbx1 (ring-box 1)
- Rel (Rel proto-oncogene, NFKB subunit)
- Relb (Relb proto-oncogene, NFKB subunit)
- Rnf125 (ring finger protein 125)
- Siglec1 (sialic acid binding Ig-like lectin 1, sialoadhesin)
- Sirpa (signal-regulatory protein alpha)
- Tasor2 (transcription activation suppressor family member 2)
- Traf3ip1
- Traip (TRAF-interacting protein)
- Trim27 (tripartite motif-containing 27)
- Tyrobp (TYRO protein tyrosine kinase binding protein)
- Ufd1 (ubiquitin recognition factor in ER-associated degradation 1)
- Xaf1 (XIAP associated factor 1)
- Yy1 (YY1 transcription factor)
